cnc (cap-n-collar)
Drosophila melanogaster, TFLink, small- and large-scale evidence

Targets (337):
CG10413, mRpL23, Cyp6v1, ver, Jheh1, Mal-A5, anon-WO0172774.138, Slbp, sea, Rrp42, Arl5, CG2211, aru, Rpt2, Ldh, Xe7, Nepl12, Ugt35C1, CG4686, Arp53D, Pih1D1, CG15141, CG10467, Atg17, Eogt,
Prosbeta1, IntS11, CG9471, CG12093, Clp, CG7632, Dhc1, Gcn5, Acat1, Cbp20, Pdrg1, CRAT, CG10467-RA, Br140, kuk-RB, MFS15, Hrd3, CG15111, Atg12, or, cathD, Camta, Drat, Vps50, clu,
PIG-A, loj, Dpy-30L1, PTPMT1, slmb, Pex11, elm, SERCA, CG10284, NC2alpha, Cp190, CG12321, PGAP2, CG5390, aru-RA, SCCRO4, CG1635, Pex6, RpS3A, EMC3, Taf5, l(3)04053, CG18428-RA, CG13390, CG12343,
CG42379, PIG-G, Hsc70-5, CG5439, CG8320, Sf3a2, CIA30, Tmem63, CG3597, RhoGAP68F, CG43894, plexA-RB, Fbxl4, CG8531, mRpL41, Chd1, hid, CG15653-RA, CG4338, CG12909, MED17, CG13671, CG3009, CG31789, Rpn13,
Rpn6, kuk, CG18428, Mettl2, HmgZ, Jarid2, CG33298, CG32108-RA, CHES-1-like-RB, MCPH1, CG11008-RA, CG12214-RB, Trp1-RB, lama, orb2, Incenp, CG43074-RA, Wdr37, MED27, ave, eIF1, Fhos, pes, Rpt5, Rpn11,
Jhe2, Rbbp5, CG17667-RB, Dus2, PAN3, mRpS24, Tsp39D, CG42488, CG7394, Gp150, Fkbp14, Cht11, RnrS, MRP, CG2608, Mob2, AOX3, Cyt-b5, yem, mRpL54, bigmax, Irbp18, Hnf4, rept, Ufsp1,
CG34032-RA, CG8323, CG15653, Cyp6u1, CG13016, RecQ5, sni, dC1GalT6, Ino80, Mrp4, by, Hmu-RA, Hmu, CG1602, CG5793, CG42588, Nup37, CHES-1-like-RA, CG5953, CG1792, CG13018, CG15784, Cyp4e2, cnc, CG43389,
l(2)37Bb, CG42709, Saysd1, Kat60, CG4408, CG7369, GstE3, Dbct, CG17260, Cdk12, CG42380, CG1907, frc, GNBP3, CG42324, Rpn2, Cyp6w1, CG9399, APP-BP1, mlt, CG32176, CG17294, Uch-L5, CG31106, CG5910,
CG34195, CG17574, Wdr24, CtsL1, fws, Dys, CG31678, CG13101, CG12325, CG4022, RNaseZ, Sfmbt, Sod2, CG5116, prage, p38a, HP4, Prosalpha5, mus302, CG13919, RecQ5-RB, REPTOR, Iru, gw, CG5004,
CG5746, CG43074, Gdi, Rpn10, CG3437, Ptpmeg2, Flo2, NC2alpha-RA, Cftr, CG5292, TRAM, SAK, Apc2-RA, Idh, CG13599, CG6178, CG6330, Bdp1, CG43783, Apc2, Trp1, phr6-4, CG9636, pont, eIF4EHP,
Pal1, Cds, Polr2J, MFS18, uno, pdgy, CG13384-RF, Gp150-RC, CG8079, Atf3, CG43113, RanBP3, RpL28, CHES-1-like, CG10602, Ugt86Dd-RB, ND-SGDH, CG42564, Bem46, GstE6, bic, CG34231, Gmd, CG13390-RA, Gapdh2,
CG8441, Jheh2, Atg2, Idh-RC, eIF3m, CG5946, CG34213-RA, CG14352, koko, Dad1, CG31188, Sirt6, CG6454, CG4558, Prosbeta3, CG6785, Cht8, Esyt2, alphaCOP, Rpn3, katanin-60-RA, CG31232, CG15118, Bgb, XNP,
mRpL21, RluA-1, PIG-M, SerRS, BEST:GH09055, CG11309, eRF1, qtc, CG42381, CG46310, CG13384, PGRP-LB, Pi3K21B, CG3552, PlexA, CG6565, Uba2, Pex23, CG6908, dlp, RpS27, PNPase, TER94, IntS4, Cpsf5,
IKKepsilon, Mms19, row, Gprk2, fok, CG34213, Smn, Ir-RC, fray, ph-p, Irk1, capu
